Organism: Xenopus tropicalis
Source: Gene Ontology annotations
Aspect: biological process
Evidence codes: IBA biological aspect of ancestor; IEA electronic annotation; ISS sequence or structural similarity

Genes annotated directly (4):
- nrarp (NOTCH regulated ankyrin repeat protein): acts upstream of or within, ISS
- hey1 (hes related family bHLH transcription factor with YRPW motif 1): acts upstream of or within, ISS
- hes1 (hes family bHLH transcription factor 1): acts upstream of or within, ISS | involved in, IBA
- pou2f1 (POU class 2 homeobox 1): acts upstream of or within, ISS

Genes annotated directly: acts upstream of or within, IEA (12):
dll1, dll3, dll4, jag1, maml1, maml2, maml3, notch2, notch3, notch4, pofut1, rita1

Genes annotated directly: acts upstream of or within, IEA | involved in, IBA (10):
aph1a, dtx1, dtx2, dtx3, dtx3-like, dtx3l, dtx4, jag2, LOC101734110, notch1

Genes annotated directly: involved in, IBA (21):
- helt (helt bHLH transcription factor)
- hes7.2 (hes family bHLH transcription factor 7)
- adam10 (ADAM metallopeptidase domain 10)
- dlst (dihydrolipoamide S-succinyltransferase (E2 component of 2-oxo-glutarate complex))
- hes5.2 (hairy and enhancer of split 5, gene 2)
- psen2 (presenilin 2)
- psen1 (presenilin 1)
- sorbs2 (sorbin and SH3 domain containing 2)
- adam17 (ADAM metallopeptidase domain 17)
- hes5.10 (hairy and enhancer of split 5 gene 10)
- hes5.4 (hairy and enhancer of split 5 gene 4)
- tor3a (torsin family 3, member A)
- crb1 (crumbs 1, cell polarity complex component)
- mib1 (MIB E3 ubiquitin protein ligase 1)
- hey2 (hes related family bHLH transcription factor with YRPW motif 2)
- rbpj (recombination signal binding protein for immunoglobulin kappa J region)
- LOC100491788 (metalloproteinase ADAM10-like)
- LOC100485319 (mucin-4)
- hes5.8 (hairy and enhancer of split 5, gene 8)
- hes5 (hes family bHLH transcription factor 5 gene 1)
- muc4l.2 (mucin 4 like gene 2)

Further genes annotated to more specific terms (2):
galnt11, b3gnt3

GO term: Notch signaling pathway
The series of molecular signals initiated by an extracellular ligand binding to the receptor Notch on the surface of a target cell, and ending with the regulation of a downstream cellular process, e.g. transcription.
Identifier: GO:0007219
Synonyms: N signaling pathway; N signalling pathway; Notch receptor signaling pathway; Notch receptor signalling pathway; Notch signalling pathway; Notch-receptor signaling pathway
Parent terms: is a cell surface receptor signaling pathway
Child terms with annotated genes: positive regulation of transcription of Notch receptor target (5); Notch signaling involved in heart development (2)
